# KLF9 (KLF transcription factor 9)

Organism: Homo sapiens
Source: ChEA3 tissue library, all tissues
Content: genes co-expressed with the factor in samples of this tissue

Co-expressed genes (300):
TNS1, SYNPO, GSN, ZBTB47, SORBS1, PER1, LAMA2, FHL5, EPAS1, FYCO1, TEF, FOSL2, HSPB6, SVIL, AQP1, TNS2, FBXO32, PGM5, SYNM, PDE4DIP, RHOQ, ZCCHC24, MEF2D, NDRG2, TNXB,
RHOB, NFIX, TOM1L2, GAS7, PLEKHM2, CLIC5, NR1D1, NFIC, CEBPD, GALNT15, KIF1C, SASH1, FHL1, MAOB, SCN1B, LRP1, MBNL2, HHATL, C1S, HSPB8, LMOD2, STOM, GABARAPL1, GPD1L, SETD7,
ZBTB4, TACC1, SAMD4A, HIVEP2, CRY2, BCL2L2, CSRP1, FXYD1, EMP1, ABCA8, PPTC7, CMYA5, OPTN, MAP4, CBX7, SPSB1, TPCN1, LYNX1, ATP2A2, H6PD, C1R, VPS13D, SPTBN1, YPEL2, HIPK3,
PPP3R1, NFE2L1, CAMTA2, JCAD, PDLIM3, OBSCN, CH17-472G23.4, TCAP, PPP1R12B, PDGFRB, MYH11, LRRC32, JPH2, DDR2, LIMS2, LDHD, OGDH, DCAF6, CYBRD1, MB, IL6ST, THRA, AC013461.1, MYOM2, KIF13A,
CKMT2, TAMALIN, KLF13, PRKACA, ANKH, PEBP4, SHISA4, ADH1B, KANK2, DAAM2, ZHX3, PER3, SCN4B, MYO18A, CORO6, ABLIM1, TXLNB, PKD1, CALCOCO1, STYXL2, DNAJB2, MAPKAPK2, NR1D2, SNTA1, DES,
CSRNP1, ARHGAP31, FKBP5, PDK4, PERM1, CTSF, PTGDS, GADD45B, MTURN, TNNC1, THBS4, RAPGEF3, UBR3, TLE5, SLC41A1, IRAG1, TGFBR2, SCARA5, COBL, COL15A1, PIK3R1, CAST, COQ8A, PFKFB3, XIRP2,
LDB3, TRIM54, KCNJ12, TMT1A, SKI, SMCO1, MFN2, FITM1, PPP1R3C, MYPN, TSPYL2, YBX3, C10orf71, WI2-1896O14.1, KLHL38, MPRIP, SNX9, RPS6KA2, MYOM1, CBLN3, PYGM, ATP1A2, LMCD1, DAB2IP, CRISPLD2,
SIRPA, MINK1, CKM, ASB10, PTPRM, RALGDS, NACC2, MYLK, ECM2, FBXO40, RNF103, PPP1R3A, ACO2, SERPING1, TSPAN9, ATP2A1, ESYT2, SMOC2, NXPH3, PTPRB, ANGPTL2, INPP5A, CTIF, RYR1, TP53INP2,
PLCL1, ABCA6, RBM24, CILP, SIK3, BIN1, ARHGEF11, CFH, FZD4, IL1R1, LRRC14B, ETS2, ATP2B2, TPM2, CAMKK2, COX6A2, ADD1, MBNL1, C1orf21, AMPD1, TMBIM1, ITGA1, CRYAB, ANO6, FMOD,
STAT3, TRDN, SPARCL1, DUSP3, ARHGAP10, SGCA, XIRP1, MEF2A, PGM1, ARHGEF37, GASK1B, TPPP, HJV, PCGF5, NR4A3, ZFYVE28, MYL3, TCEA3, PHLDB1, ABCA2, MYF6, SPEG, TBC1D2B, MTUS1, ZER1,
LGI3, PDLIM5, LAMB2, C7, SGCG, CASQ1, ACSL1, MYOZ1, FMO2, NRAP, ITPKB, SECISBP2L, FOXO4, SHANK3, ABLIM3, ALDH2, PRNP, SCN4A, PDE4A, ARHGEF25, CACNA1S, AGPAT3, KCNT1, ARHGEF17, PLPP7,
HRC, TRIP10, MYH2, WDTC1, IDS, ITGA7, BCL6, KLF4, MYH7, RPL3L, SYPL2, PRELP, MYBPC1, CA3, HTRA1, TNNI2, MYBPC2, EHBP1L1, RAMP3, KCNJ9, TLN1, SRL, PRKCE, ADSS1, SLC25A4
